DDC (Homo sapiens): relations recorded in curated interaction databases

DDC interacts with AR (IntAct/HPRD) [PMID 12864730]; ATF6 (IntAct/BioGRID) [PMID 21988832]; BSG (BioGRID) [PMID 26186194, 33961781]; F2 (IntAct) [PMID 12864730]; RELA (IntAct/BioGRID) [PMID 21988832].